postaxial acrofacial dysostosis
Homo sapiens, DISEASES (Jensen lab), knowledge channel; confidence from 1 to 5

A syndrome characterized by severe micrognathia, cleft lip and/or palate, hypoplasia or aplasia of the postaxial elements of the limbs, coloboma of the eyelids, cup-shaped ears, and supernumerary nipples that has material basis in homozygous or compound heterozygous mutation in DHODH on 16q22.2.

Identifier: DOID:0111259
Synonyms: acrofacial dysostosis, Genee-Wiedmann type; DHODH-RELATED CONDITION; Genee-Wiedemann acrofacial dysostosis; Genee-Wiedemann syndrome; mandibulfacial dysostosis with postaxial limb anomalies; Miller syndrome
Parent terms: is a autosomal recessive disease; is a syndrome; is a Micrognathism; is a Congenital Limb Deformities; is a Multiple Abnormalities; is a Mandibulofacial Dysostosis

Genes annotated directly (1):
- DHODH (dihydroorotate dehydrogenase (quinone)): confidence 5, MedlinePlus
